GO term: peptidyl-aspartic acid 3-dioxygenase activity
Species: Danio rerio
Database: Gene Ontology annotations
Description: Catalysis of the reaction: protein L-aspartate + 2-oxoglutarate + O2 = protein 3-hydroxy-L-aspartate + succinate + CO2.
Identifier: GO:0062101
Synonyms: peptide-aspartate beta-dioxygenase activity
Parent terms: is a 2-oxoglutarate-dependent dioxygenase activity; is a catalytic activity, acting on a protein
Aspect: molecular function
Evidence codes: IBA biological aspect of ancestor; IEA electronic annotation; ISS sequence or structural similarity

Genes annotated directly (2):
- hif1an (hypoxia inducible factor 1 subunit alpha inhibitor): enables, ISS; IEA
- asph (aspartate beta-hydroxylase): enables, IEA; IBA
